# muscle

Organism: Homo sapiens
Source: TISSUES (Jensen lab), knowledge channel; confidence from 1 to 5
Aspect: BrendaTissueOBO
Further genes annotated only to more specific terms: 552

A body tissue consisting of long cells that contract when stimulated and produce motion.

Genes annotated directly: confidence 4, UniProtKB-RC (699):
ABCB7, ABCD4, ABCF3, ABHD17A, ABHD8, ABI1, ACOT8, ACP1, ACSS3, ACTB, ACTC1, ACTR1A, ACYP2, ADCK2, AEN, AGL, AKR1B1, AKT1, ALAS1, ALDH2, ALDH6A1, ALG9, AMOTL1, ANAPC15, ANKRD17,
ANP32B, ANXA5, AOPEP, AP2A1, AP2B1, AP3D1, APEH, APMAP, ARG2, ARHGAP9, ARHGDIA, ARHGEF1, ARIH2, ARRB2, ASNS, ASPH, ASS1, ATF3, ATG13, ATOH8, ATP5F1C, ATP5PO, ATP6V0B, ATP6V0C, ATP8B2,
ATPAF2, AURKA, AURKB, AUTS2, B4GALT4, BANP, BCS1L, BEND5, BIRC5, BMERB1, BMI1, BOD1, BOK, BOP1, BRD8, BTBD10, BUD13, C1QTNF2, C6orf89, CA3, CAPNS1, CARD9, CAVIN4, CBS, CBX8,
CCAR1, CCDC106, CCDC137, CCNB1IP1, CCNI, CD63, CD7, CDC20, CDC45, CDCA7L, CDH15, CDK4, CDKN2D, CEBPB, CENPL, CEP43, CEP55, CERCAM, CFAP20, CHAC1, CHEK1, CHEK2, CHPF, CHRNA1, CHRNB1,
CHRNE, CHRNG, CHST8, CKS1B, CLMP, CMPK1, CMTM2, CNNM3, COASY, COBL, COG4, COL2A1, COLQ, COMMD3, COMT, COPS4, COPS5, COQ2, COX15, COX4I1, CPAP, CPZ, CRACR2A, CRCP, CROCC,
CSNK1G1, CSNK1G2, CSNK2A1, CSRP3, CSTF1, CTDNEP1, CXXC5, DAG1, DBN1, DDIT3, DDX19A, DDX21, DDX27, DDX5, DES, DGCR8, DHDDS, DHFR2, DHX9, DIABLO, DIDO1, DIS3L, DISP1, DMD, DMPK,
DMTF1, DNAJA3, DNAJC18, DNASE1L1, DNASE2, DNTTIP1, DOCK8, DRAP1, DSTYK, DTNBP1, DTX2, DTYMK, DUSP11, DYRK1B, DYRK2, EDN3, EEF1D, EEF1G, EEFSEC, EFHD2, EFTUD2, EHBP1L1, EIF2AK4, EIF3D, EIF3E,
EIF3I, EIF3M, EIF4E2, EIF5A, EIF6, ELAC1, ELOF1, EMC7, EMC8, ENC1, ENO3, ENOX2, ESD, EWSR1, FADS3, FAF2, FAM110A, FAM3C, FASTKD5, FBF1, FBXO38, FBXO40, FDFT1, FDPS, FGFR4,
FHL1, FHL3, FKBP9, FOXN3, FOXO3, FOXS1, FSCN1, GADD45A, GADD45GIP1, GAPDH, GARS1, GATM, GBF1, GDF15, GID8, GINS3, GIPC1, GLI1, GLUL, GNAS, GNB1, GNL2, GOT2, GPAA1, GPATCH1,
GPN1, GPSM2, GRIPAP1, GSTM2, GTF2F1, GTPBP6, GTPBP8, GTSE1, GYS1, H0YNI0_HUMAN, HDGFL2, HDLBP, HECTD1, HECTD3, HEYL, HHIP, HHIPL2, HIF1AN, HIGD2A, HK2, HM13, HMGA1, HNRNPA0, HNRNPH1, HNRNPK,
HNRNPUL1, HOXA10, HOXB9, HSBP1, HSF1, HSP90AB1, HSPA5, HSPA9, HSPB2-C11orf52, HSPB6, HSPB7, HTT, IFRD2, IGF2, IL11RA, IMMT, INHBE, INO80D, INTS4, INVS, IRX3, ITFG1, ITGA11, ITGA7, ITGB2,
ITPK1, JAKMIP2, JSRP1, KATNB1, KAZALD1, KCNG1, KCNG4, KCNMA1, KIAA0319L, KIAA1191, KIF26A, KIFC3, KLHL41, KPNA3, KPNA4, KPTN, KRT17, KRTAP4-12, KYAT1, LAPTM4A, LARP6, LDB1, LDHB, LHX4, LIMCH1,
LINC02691, LMAN2L, LMNB2, LRCH3, LRCH4, LRP3, LRP4, LRPPRC, M6PR, MAD2L1, MAFG, MANBA, MAP1A, MAP1S, MAP2K2, MAP2K3, MAP4, MAPK7, MARCKSL1, MARS1, MAT2A, MBD3, MBNL1, MCC, MCF2L,
MCM2, MCM8, MCMBP, MDFI, MED22, MEF2C, MEGF10, MEIS2, METTL14, METTL16, MFAP1, MFSD2A, MICU1, MIDEAS, MKRN3, MOV10, MPST, MRPL12, MRPL39, MRPS11, MRPS16, MRPS22, MRPS30, MSC, MSH2,
MSH3, MSS51, MSTN, MTCH1, MTERF3, MTF1, MTG2, MTHFD1L, MTRF1L, MXRA5, MYH10, MYH14, MYL1, MYL2, MYLK2, MYOD1, NAAA, NAE1, NAP1L1, NAP1L4, NAT9, NCAPH2, NCOA7, NDFIP2, NDRG4,
NDUFA9, NDUFS2, NECAP1, NEIL2, NFKB1, NGRN, NHP2, NKAIN4, NKIRAS2, NMT1, NOM1, NONO, NOP53, NRP1, NSMAF, NT5C3A, NT5M, NTN5, NUDT1, NUP160, NUS1, OBSL1, OGDH, OLFML3, OS9,
OSGEPL1, PABPC1, PACC1, PAF1, PALM2AKAP2, PALMD, PARM1, PARS2, PAXBP1, PCBD1, PCDHB5, PCIF1, PCMT1, PCYT2, PDHA1, PDIA4, PDRG1, PDZD11, PEX14, PFKL, PFKM, PGF, PGM2, PHB1, PHGDH,
PHKA1, PHYHD1, PHYKPL, PIP5K1A, PIPOX, PITX3, PKDCC, PLEKHO1, PLIN3, PLXND1, POF1B, POLR2C, POLR3B, PPAT, PPFIA3, PPP1CA, PPP1CB, PPP6R2, PPP6R3, PRADC1, PRKAB1, PRKAG1, PRMT2IP, PROX1, PRPF19,
PRPF38B, PRXL2A, PSEN2, PSMB3, PSMD12, PSMD2, PSMD8, PSMD9, PSME1, PSMG1, PTDSS1, PTP4A1, PTPN23, PTTG1IP, PUF60, PUM1, PWP2, PYGM, QPRT, RAB11B, RAB35, RAB9A, RAI1, RAP1GDS1, RAPGEF3,
RAPSN, RARS1, RASEF, RBM10, RBM23, RBM42, RBMS1, RBMX, RCC1, RCC2, RDH11, REPIN1, RFC5, RFX3, RHEB, RHOBTB3, RNF185, RNF26, RNF8, RNFT2, RNPS1, RORA, RP9, RPA2, RPH3AL,
RPL13A, RPL14, RPL18A, RPL19, RPL21, RPL3, RPL35, RPL7, RPL9, RPLP0, RPN2, RPRD1A, RPS13, RPS24, RPS28, RPS3A, RPS4X, RPS6, RPS6KA2, RRM2, RTRAF, RUNX1T1, RYBP, RYR1, SAC3D1,
SAMM50, SBF1, SCARA5, SDC2, SDC3, SEC11A, SEC24C, SEL1L3, SEMA4C, SEPHS2, SEPSECS, SEPTIN2, SEPTIN6, SERPINF1, SESN2, SETDB1, SF1, SFMBT1, SFXN2, SGCB, SGTA, SH3BGR, SHMT2, SHOX2, SIGMAR1,
SIM2, SIX1, SLC25A11, SLC25A22, SLC25A25, SLC29A1, SLC30A9, SLC35A4, SLC38A10, SLC39A1, SMAD4, SMARCD1, SMG5, SMG9, SMUG1, SNAP47, SNRPA1, SNTA1, SNTB2, SNX1, SNX17, SORT1, SPARC, SPOCK2, SPOCK3,
SRPRA, SRRM2, SRSF10, SSU72, ST14, ST6GALNAC6, STAC3, STBD1, STC2, STK40, STRA6, STRN4, STX18, STX3, STX6, SUFU, SUPT5H, SUV39H2, SYDE1, SYMPK, TADA2A, TADA3, TARBP2, TBCD, TCAIM,
TCF25, TCTA, TFCP2, TFDP1, TGFB1I1, TGIF2, THEM6, THG1L, THRA, THUMPD2, TICRR, TIMCC, TINAGL1, TIPRL, TJAP1, TLX3, TM2D3, TM9SF4, TMA16, TMED2, TMEM101, TMEM115, TMEM121, TMEM131L, TMEM259,
TMEM62, TMEM98, TNFRSF1A, TNNC2, TNNI2, TOMM34, TOR3A, TOX2, TP53I3, TPBG, TRAPPC12, TRIB3, TRIM44, TRIM55, TRIP10, TRPC4AP, TSNAX, TSPAN3, TTC19, TTN, TUBA1A, TUBB2B, TUBB4B, TUBGCP3, UAP1,
UBE2J1, UBE2V1, UBQLN1, UCHL1, UMPS, USP11, UTP14A, UTP4, VARS1, VPS37B, VPS51, WBP11, WDR62, WDR74, WDR83, WIZ, WNT5B, WSCD1, XRCC3, YBX3, YME1L1, YY1AP1, ZBTB43, ZC3H10, ZC3H14,
ZC3H15, ZCCHC17, ZDHHC6, ZDHHC9, ZFPL1, ZMYM3, ZNF143, ZNF2, ZNF226, ZNF23, ZNF420, ZNF526, ZNF551, ZNF556, ZNF581, ZNF582, ZNF589, ZNF717, ZNF74, ZNF771, ZNRF3, ZSCAN18, ZSCAN20, ZWINT

Identifier: BTO:0000887
Parent terms: is a muscular system
Child terms with annotated genes: cardiac muscle (22); muscle fibre (2); skeletal muscle (540); smooth muscle (51)
